positive regulation of NAD metabolic process
Mus musculus, Gene Ontology annotations

Any process that activates or increases the frequency, rate or extent of NAD metabolic process.

Identifier: GO:1902690
Synonyms: positive regulation of NAD (oxidized) metabolic process; positive regulation of NAD (oxidized) metabolism; positive regulation of NAD metabolism; positive regulation of nicotinamide adenine dinucleotide metabolic process; positive regulation of nicotinamide adenine dinucleotide metabolism; positive regulation of oxidized NAD metabolic process
Parent terms: is a positive regulation of purine nucleotide metabolic process; is a regulation of NAD metabolic process
Regulates: positively regulates NAD+ metabolic process
Aspect: biological process
Evidence codes: ISO sequence orthology

Genes annotated directly (1):
- Nqo1 (NAD(P)H dehydrogenase, quinone 1): involved in, ISO
